# particles

Organism: Homo sapiens
Source: Harmonizome dataset GeneRIF Biological Term Annotations
Set type: biological term
Association: gene-biological term associations from literature-supported statements describing functions of genes
Measurement: association by literature curation

Genes (206):
ABCA1 ABCA7 ABCG1 ABCG4 ABCG5 ABCG8 ACTB ADIPOQ AHSG AKT1 ALB ANXA2 AP3B1 APOA1 APOA2 APOA4 APOA5 APOB APOBEC3G APOC1 APOC2 APOC3 APOE APOF APOL1
APOM APP AQP4 ARC BPIFA1 BST2 C1QBP C3 C4A CASP3 CASP6 CCAR2 CD207 CD209 CD36 CD46 CD55 CD59 CD81 CEBPB CEL CETP CLEC7A COLEC11 CR1
CTSF CXCL8 DDX17 DDX21 DDX56 DHX15 DKC1 EGFR F10 F3 F9 FBL FCGR2A FCGR3A FLT4 FMR1 H2BC1 HIF1A HMGCR HMGN5 HMOX1 HPR HSP90AB1 ICAM1 IFITM3
IFNG IL10 IL12B IL17A IL1A IL1B IL1RN IL2 IL6 ILF3 INS IRF3 ITGA6 ITGAL ITGAM KMT2A KRT18 KRT8 LCAT LDLR LIPC LIPG LPL LRP1 LRP8
LTF MAP2K1 MAP2K2 MAP2K5 MAPK1 MAPK3 MAPK7 MAPK8 MAPK9 MARCO MEF2A MOV10 MTREX MTTP MUC1 MUC4 MUC5AC MVP MX1 NAP1L1 NOS3 NPC1 NPC1L1 NPC2 NUCLEOLIN
NVL OLR1 P2RX7 PCSK9 PDCD6IP PDGFB PDGFRB PINX1 PKD1 PKD2 PKHD1 PKP1 PKP3 PLA2G10 PLA2G2A PLA2G4A PLA2G7 PLIN3 PLTP PML PON1 PPARG PPP1R9B PRKCA PRKDC
PROM1 PSMC3 PSMC3IP PTGS2 PTK2 RAB11A RAB9A RAC1 RAE1 RHOA RIOK3 RIOX2 RNF115 RO60 ROCK1 ROCK2 RPS19 RRP1 RRP15 SCARB1 SERPINE1 SFTPA1 SFTPB SLC6A3 SLC6A4
SMARCB1 SOCS1 SORT1 SPP1 SRC SSB STAU1 STAU2 STK38 STK38L TAC1 TGFB1 TGOLN2 TJP1 TLR2 TLR4 TLR9 TNF TNFSF11 TP53 TRIM5 TSG101 TSR1 TXLNA UNG
VCAM1 VPS4A XPO5 XRCC5 XRCC6 ZNF326
